Organism: Drosophila melanogaster
Source: FlyBase phenotype annotations (phenotypic class, or the anatomical structure affected)
Aspect: phenotypic class

Genes whose perturbation gives this phenotype (391):
- 14-3-3epsilon: 14-3-3ε<ex5> PMID:22666326
- acd(2)5G23: acd(2)5G23<5G23> PMID:9405700
- acd(2)5L3: acd(2)5L3<5L3> PMID:9405700
- Acp36DE: Acp36DE<P> PMID:10511562
- adp: adp<60>
- Akh: Akh<A> PMID:34672260
- alo (alopecia): alo<1>
- alphaTub84B: αTub84B<+t4.5> PMID:11452012
- alphaTub85E: αTub85E<βTub85D.PH> PMID:11452012
- amb: amb<2>
- amx: amx<ΔCDS> PMID:31782145
- apx: apx<1>
- Arts: Arts<null1> PMID:29459709; Arts<null2> PMID:29459709
- arx: arx<GS12962> PMID:23913921
- Atg9: Atg9<B5> PMID:31740789
- Attenuated: Attenuated<1>
- Awh: Awh<1> PMID:8582291
- bchs: bchs<EP2299> PMID:12598614; bchs<8> PMID:12598614; bchs<9> PMID:12598614; 4 more
- BEAF-32: BEAF-32<AB-KO> PMID:17435231
- betaTub56D: βTub56D<βTub85D.PR> PMID:11452012
- betaTub60D: βTub60D<βTub85D.PH> PMID:7705629
- betaTub85D: βTub85D<432> PMID:11452012; βTub85D<432> PMID:7705629
- BicD: BicD<r> PMID:1783295
- bk: bk<1>
- bol: bol<gDNA-RP> PMID:33177084
- br: br<1> PMID:2106669
- Brd: Brd<1> PMID:8660866
- bre: bre<1>
- btv (beethoven): btv<1> PMID:9405700
- BubR1: BubR1<D1326N> PMID:15166148
- bul (bulge): bul<D> PMID:7498742; bul<29f> PMID:7498742
- Cap-D3: Cap-D3<EY00456> PMID:17360778
- Cdc14: Cdc14<Δ1> PMID:29945873
- CG11247 (uncharacterized protein): Saft<2> PMID:39571581; Saft<1> PMID:39571581
- CG12493: CG12493<G4506> PMID:21300896
- CG12498 (uncharacterized protein): Rtf1L<FS1> PMID:39332828; Rtf1L<FS2> PMID:39332828
- CG13526: CG13526<KO1> PMID:39739532
- CG14545: bbn<null> PMID:40663062; bbn<KO> PMID:40215271
- CG16719: Spef1b<1> PMID:40492112
- CG17202: Mycbp<null> PMID:41325460
- CG17493: CG17493<KO1> PMID:39739532
- CG30487: CG30487<254> PMID:19270738; CG30487<63> PMID:19270738; CG30487<38> PMID:19270738; 1 more
- CG3065: CG3065<KO> PMID:39739532
- CG31548: CG31548<KO1> PMID:39739532
- CG31776: CG31776<KO> PMID:39739532
- CG3281: CG3281<KO> PMID:39739532
- CG3708: CG3708<KO> PMID:39739532
- CG3927: CG3927<null> PMID:21203494
- CG4021: CG4021<null> PMID:21203494
- CG4045: Mettl1<Tag:FLAG> PMID:39317727; Mettl1<Cd> PMID:39317727; Mettl1<nanos.PK> PMID:39317727
- CG44249: miso<null> PMID:40169226
- CG4511: PhLP3<ΔP> PMID:39480878
- CG5024: CG5024<KO> PMID:39739532
- CG6701: CG6701<KO> PMID:39739532
- CG7857: Otud6<KO> PMID:39739532
- CG9692: CG9692<MB03281> PMID:18655828
- cher: cher<1> PMID:9093858; cher<2> PMID:9093858
- chic: chic<07886> PMID:7600952
- Cks30A: Cks30A<RA74> PMID:16033797; Cks30A<KO> PMID:16033797; Cks30A<HG24> PMID:16033797
- Clk: Clk<out> PMID:41231295
- clm: clm<1>
- cln: cln<1> PMID:7498742
- cnn: cnn<Scim> PMID:17671162
- Con (Connectin): Con<Tl.6.5LR> PMID:7917289
- costakink: costakink<1>
- crc: crc<MI02300-GFSTF.1> PMID:34919148
- crm: crm<swa>
- ctp (cut up): ctp<rev> PMID:15020714
- Ctr1B (Copper transporter 1B): Ctr1B<3-4> PMID:20351114
- CtsL1: CtsL1<unspecified> PMID:9662479
- ctt: ctt<1>
- db: db<1>
- DCTN1-p150 (Dynactin 1, p150 subunit): DCTN1-p150<l3> PMID:6816671
- dec: dec<fc106ΔV288-E473> PMID:18039879
- dfa: dfa<1>
- dfw: dfw<1>
- dgo: dgo<380> PMID:31391193
- dhd: dhd<KO> PMID:38750349
- djl: djl<βTub85D.Tag:MYC> PMID:16477641
- Dlc90F: Dlc90F<13.1> PMID:11405626; Dlc90F<4.1> PMID:11405626
- Dnai2: Dnai2<MB06262> PMID:26608786
- dom: dom<12> PMID:11262242; dom<18> PMID:11262242; dom<10> PMID:11262242; 2 more
- Drice: Drice<Δ1> PMID:16887831
- drl: drl<P3.765> PMID:7603568; drl<R343> PMID:7603568
- dsh: dsh<1>
- dss: dss<1>
- dsx: dsx<F.Hsp83> PMID:10924471
- dusky-body: dusky-body<1>
- dwf: dwf<1>
- dwu: dwu<1>
- dy: dy<60k>
- E(var)c101: E(var)c101<1> PMID:6813058
- E2f1: E2f1<164> PMID:8674433
- E2f2: E2f2<329> PMID:11748144
- eddy: eddy<1> PMID:7857635
- Eip78C: Eip78C<A464.2M3> PMID:8878682
- Elys (elys): Elys<5> PMID:29773558; Elys<2> PMID:29773558
- endos: endos<79> PMID:21852956; endos<EY01103> PMID:21852956
- exr: exr<1>
- f: f<Ee6> PMID:7513798; f<Ee20> PMID:7513798; f<Ee13> PMID:7513798; 13 more
- FDY: FDY<L59.1> PMID:32098759; FDY<L71.4> PMID:32098759; FDY<L64.3> PMID:32098759; 1 more
- fla: fla<1>
- fm: fm<1>
- fru: fru<0-1> PMID:11514448
- fs(1)Yb: fs(1)Yb<72>; fs(1)Yb<72> PMID:19433453
- fs(2)58g: fs(2)58g<1>
- Fs(2)M: Fs(2)M<1>
- fs(3)G1: fs(3)G1<1>
- fs(3)G3: fs(3)G3<1>
- fs(3)G5: fs(3)G5<1>
- futsch: futsch<N94> PMID:15183715
- fw: fw<67>; fw<68>
- G38: G38<G38> PMID:19433453
- gammaTub37C: γTub37C<P162L> PMID:21852952; γTub37C<1> PMID:8683095
- Gorab (Golgin, RAB6 interacting): Gorab<V266P.Ubq.C-GFP> PMID:29892014; Gorab<ΔSID.Ubq.C-GFP> PMID:29892014; Gorab<1> PMID:29892014; 1 more
- Gr32a: Gr32a<KO> PMID:18641642
- Grip163: Grip163<GFP> PMID:39448788
- Grip71: Grip71<120> PMID:23213433
- Grip84: Grip84<GFP> PMID:39448788
- ha: ha<1>
- hay: hay<nc2.tMa> PMID:10224261
- her: her<mat-1> PMID:9486796; her<1> PMID:9486796
- Hira: Hira<HR1> PMID:17967064
- Hs3st-B: Hs3st-B<6> PMID:25064676
- HtrA2: HtrA2<S236C.βTub85D> PMID:19118185; HtrA2<S266A.βTub85D> PMID:19118185
- hts: hts<1>
- hzg: hzg<C91> PMID:31491385; hzg<P69> PMID:31491385; hzg<N169> PMID:31491385
- Indy: Indy<P115> PMID:11852792
- iPLA2-VIA: iPLA2-VIA<Δ23> PMID:34506510
- jvl: jvl<1> PMID:21989913
- JYalpha: JYalpha<L> PMID:39804955
- l(1)12Bb: l(1)12Bb<20-221>; l(1)12Bb<9-117>
- lig: lig<P1> PMID:12524348
- limbo: limbo<1> PMID:7857635
- Lmx1a: Lmx1a<Δ1> PMID:29615466
- lncRNA:Hsromega: lncRNA:Hsrω<05241-R4> PMID:11910129; lncRNA:Hsrω<05241-R3> PMID:11910129; lncRNA:Hsrω<05241-R2> PMID:11910129; 2 more
- Lnk: Lnk<d07478> PMID:20417156
- lsr: lsr<Z1822> PMID:15166148
- lz (lozenge): lz<K>; lz<50j>; lz<52e>
- m: m<59>; m<68>
- M(3)96CF: M(3)96CF<2>
- M6: M6<EY07032> PMID:21603606; M6<Δ01-rev> PMID:21603606
- macrofine (macrofine): macrofine<1>
- mal: mal<28>; mal<21>; mal<30>; 6 more
- Marf1: Marf1<RL1> (recessive) PMID:30279526; Marf1<null> (recessive) PMID:30279526; Marf1<KO321> PMID:32243476
- mch: mch<1>
- mcl(2)Z0193: mcl(2)Z0193<Z0193> PMID:15166148
- mcl(2)Z0198: mcl(2)Z0198<Z0198> PMID:15166148
- mcl(2)Z0218: mcl(2)Z0218<Z0218> PMID:15166148
- mcl(2)Z0338: mcl(2)Z0338<Z0338> PMID:15166148
- mcl(2)Z0756: mcl(2)Z0756<Z0756> PMID:15166148
- mcl(2)Z2641: mcl(2)Z2641<Z2641> PMID:15166148
- mcl(2)Z3384: mcl(2)Z3384<Z3384> PMID:15166148
- mcl(2)Z3534: mcl(2)Z3534<Z3534> PMID:15166148
- mcl(2)Z4579: mcl(2)Z4579<Z4579> PMID:15166148
- mcl(2)Z5838: mcl(2)Z5838<Z5838> PMID:15166148
- mcl(3)Z0317: mcl(3)Z0317<Z0317> PMID:15166148
- mcl(3)Z0375: mcl(3)Z0375<Z0375> PMID:15166148
- mcl(3)Z0589 (mcl(3)Z0589): mcl(3)Z0589<Z0589> PMID:15166148
- mcl(3)Z0684: mcl(3)Z0684<Z0684> PMID:15166148
- mcl(3)Z0777 (mcl(3)Z0777): mcl(3)Z0777<Z0777> PMID:15166148
- mcl(3)Z1335: mcl(3)Z1335<Z1335> PMID:15166148
- mcl(3)Z1345: mcl(3)Z1345<Z1345> PMID:15166148
- mcl(3)Z1483: mcl(3)Z1483<Z1483> PMID:15166148
- mcl(3)Z1492: mcl(3)Z1492<Z1492> PMID:15166148
- mcl(3)Z1550: mcl(3)Z1550<Z1550> PMID:15166148
- mcl(3)Z1641: mcl(3)Z1641<Z1641> PMID:15166148
- mcl(3)Z1898: mcl(3)Z1898<Z1898> PMID:15166148
- mcl(3)Z1956: mcl(3)Z1956<Z1956> PMID:15166148
- mcl(3)Z2086: mcl(3)Z2086<Z2086> PMID:15166148
- mcl(3)Z2094: mcl(3)Z2094<Z2094> PMID:15166148
- mcl(3)Z2138: mcl(3)Z2138<Z2138> PMID:15166148
- mcl(3)Z2585: mcl(3)Z2585<Z2585> PMID:15166148
- mcl(3)Z2592: mcl(3)Z2592<Z2592> PMID:15166148
- mcl(3)Z2761: mcl(3)Z2761<Z2761> PMID:15166148
- mcl(3)Z3298 (mcl(3)Z3298): mcl(3)Z3298<Z3298> PMID:15166148
- mcl(3)Z3320: mcl(3)Z3320<Z3320> PMID:15166148
- mcl(3)Z3370: mcl(3)Z3370<Z3370> PMID:15166148
- mcl(3)Z3401: mcl(3)Z3401<Z3401> PMID:15166148
- mcl(3)Z3426: mcl(3)Z3426<Z3426> PMID:15166148
- mcl(3)Z3808 (mcl(3)Z3808): mcl(3)Z3808<Z3808> PMID:15166148
- mcl(3)Z3822: mcl(3)Z3822<Z3822> PMID:15166148
- mcl(3)Z3946: mcl(3)Z3946<Z3946> PMID:15166148
- mcl(3)Z4085: mcl(3)Z4085<Z4085> PMID:15166148
- mcl(3)Z4141: mcl(3)Z4141<Z4141> PMID:15166148
- mcl(3)Z4617: mcl(3)Z4617<Z4617> PMID:15166148
- mcl(3)Z5121: mcl(3)Z5121<Z5121> PMID:15166148
- mcl(3)Z5468: mcl(3)Z5468<Z5468> PMID:15166148
- mcl(3)Z5502: mcl(3)Z5502<Z5502> PMID:15166148
- mcl(3)Z5578: mcl(3)Z5578<Z5578> PMID:15166148
- mcl(3)Z5839: mcl(3)Z5839<Z5839> PMID:15166148
- mcl(3)Z5860: mcl(3)Z5860<Z5860> PMID:15166148
- mcl(3)Z6256: mcl(3)Z6256<Z6256> PMID:15166148
- mcl(3)Z6257: mcl(3)Z6257<Z6257> PMID:15166148
- mcl(3)Z6259: mcl(3)Z6259<Z6259> PMID:15166148
- MCPH1: MCPH1<d2> PMID:17895363; MCPH1<d1> PMID:17895363
- mei-218: mei-218<4> PMID:8878687; mei-218<7> PMID:8878687; mei-218<6> PMID:8878687; 2 more
- mei-P26: mei-P26<1> PMID:10924472
- mgt: mgt<1>
- mh: mh<2> PMID:25242033
- mi: mi<89381>
- mir-10: mir-10<KO> PMID:25535920
- mir-1003 (mir-1003 stem loop): mir-1003<KO> PMID:25535920
- mir-1010: mir-1010<KO> PMID:25535920
- mir-1017: mir-1017<KO> PMID:25535920
- mir-11: mir-11<KO.w-> PMID:25535920
- mir-133: mir-133<KO> PMID:25535920
- mir-137: mir-137<KO> PMID:25535920
- mir-13b-2 (mir-13b-2 stem loop): mir-13b-2<KO> PMID:25535920
- mir-184: mir-184<KO> PMID:25535920; mir-184<Δ> PMID:19619497
- mir-193: mir-193<KO> PMID:25535920
- mir-210: mir-210<KO> PMID:25535920
- mir-263b: mir-263b<Δ> PMID:25535920
- mir-274: mir-274<KO> PMID:25535920
- mir-276b: mir-276b<KO> PMID:25535920
- mir-278: mir-278<KO> PMID:25535920
- mir-282: mir-282<KO> PMID:25535920
- mir-284: mir-284<KO> PMID:25535920
- mir-285: mir-285<KO> PMID:25535920
- mir-2b-1: mir-2b-1<KO> PMID:25535920
- mir-314: mir-314<KO> PMID:25535920
- mir-316 (mir-316 stem loop): mir-316<KO> PMID:25535920
- mir-317: mir-317<KO> PMID:25535920
- mir-318: mir-318<KO> PMID:25535920
- mir-31a: mir-31a<KO> PMID:25535920
- mir-31b: mir-31b<KO> PMID:25535920
- mir-33: mir-33<KO> PMID:25535920
- mir-375 (mir-375 stem loop): mir-375<KO> PMID:25535920
- mir-87: mir-87<KO> PMID:25535920
- mir-929: mir-929<KO> PMID:25535920
- mir-92a: mir-92a<KO> PMID:25535920
- mir-92b: mir-92b<KO> PMID:25535920
- mir-932: mir-932<KO> PMID:25535920
- mir-955: mir-955<KO> PMID:25535920
- mir-956: mir-956<KO> PMID:25535920
- mir-957: mir-957<KO> PMID:25535920
- mir-958: mir-958<KO> PMID:25535920
- mir-965: mir-965<KO1> PMID:25535920
- mir-966: mir-966<KO> PMID:25535920
- mir-967: mir-967<KO> PMID:25535920
- mir-969: mir-969<KO> PMID:25535920
- mir-970: mir-970<KO> PMID:25535920
- mir-971: mir-971<KO> PMID:25535920
- mir-980: mir-980<KO> PMID:25535920
- mir-981: mir-981<KO> PMID:25535920
- mir-986: mir-986<KO> PMID:25535920
- mir-987: mir-987<KO> PMID:25535920
- mir-988: mir-988<KO> PMID:25535920
- mir-989: mir-989<KO> PMID:25535920
- mir-990: mir-990<KO> PMID:25535920
- mir-994: mir-994<KO> PMID:25535920
- mir-999: mir-999<KO> PMID:25535920
- mir-9a: mir-9a<J22> PMID:25535920
- mir-9c: mir-9c<KO> PMID:25535920
- mis: mis<1>
- mk: mk<1>
- ml: ml<1>
- Mlc2: Mlc2<S66A,S67A> PMID:7715694; Mlc2<S66A> PMID:7715694; Mlc2<S67A> PMID:7715694
- mod(mdg4): mod(mdg4)<GS23019> PMID:26715665
- Mos: Mos<unspecified> PMID:14711418
- mre11: mre11<58S> PMID:19520832
- ms(2)35Ci: ms(2)35Ci<02316>
- Msp300: Msp300<ΔKASH> PMID:20647369
- mtrm: mtrm<126> PMID:18052611
- mud: mud<4> PMID:16510791; mud<1> PMID:16510791; mud<2> PMID:16510791; 1 more
- Mudd: Mudd<1>
- mwh: mwh<1> PMID:31391193
- mwi: mwi<1>
- Mzt1: Mzt1<sfGFP> PMID:29983314
- nbs: nbs<2K> PMID:19520832
- Nep2: Nep2<Δ> PMID:24395329
- neu: neu<1>
- nrs: nrs<1>
- Nsun2: Nsun2<ex1> PMID:22541559
- Ntf-2: Ntf-2<unspecified> PMID:11943764
- oaf: oaf<E-32> PMID:7768442
- Oatp30B: Oatp30B<Δ2-14> PMID:24859129
- obl: obl<1>
- okr: okr<17-11> PMID:9315669
- op: op<1>
- opb: opb<1>
- orb2: orb2<f01556> PMID:23209437
- Orc4: Orc4<Y162C> PMID:31818869
- ord: ord<Z5736> PMID:15166148
- ovl: ovl<1>
- ovo: ovo<D2>; ovo<D1rv23> PMID:3428601; ovo<ΔAP> PMID:39489490; 1 more
- p38c: p38c<7B1> PMID:18519585; p38c<1A1> PMID:18519585; p38c<KG05834> PMID:18519585; 1 more
- pal: pal<Z0483> PMID:15166148
- Pfas: Pfas<2> PMID:2803228
- phol: phol<106C> PMID:12466196; phol<81A> PMID:12466196
- Pif1A: Pif1A<Hsp83.RI.GFP> PMID:35328431
- piwi: piwi<5'Tag:MYC> PMID:19433453
- pk: pk<sple-1> PMID:31391193; pk<1> PMID:31391193
- PolD3: PolD3<rd-1> PMID:17245936; PolD3<NR42> PMID:25826374; PolD3<L30> PMID:31100062; 1 more
- POLDIP2: POLDIP2<KO1> (dominant) PMID:39934413; POLDIP2<KO2> (dominant) PMID:39934413
- Polr2A: Polr2A<20con.FLAG> PMID:30765194; Polr2A<FLAG> PMID:30765194; Polr2A<29con.FLAG> PMID:30765194; 3 more
- ProtB: ProtB<βTub85D.EGFP> PMID:23466740
- PRY: PRY<G55.8> PMID:32098759; PRY<G61.2> PMID:32098759; PRY<G5.7> PMID:32098759
- psq: psq<RF13> PMID:8674425; psq<RF9> PMID:8674425
- ptd: ptd<1>
- Ptp61F: Ptp61F<Δ> PMID:23339871
- pun: pun<1>
- pvt: pvt<1>
- pyd: pyd<tam> PMID:8698238
- qkr58E-3: qkr58E-3<null> PMID:21203494
- r: r<50f>; r<P>
- Rab39: Rab39<CRISPR> PMID:35019140
- Rac2: Rac2<Δ> PMID:15169836
- ranshi: ranshi<e00091> PMID:20045686
- rdm: rdm<1>
- rfr: rfr<1>
- RpS5b: RpS5b<G5346> PMID:31551467
- Rsbp15: Rsbp15<ΔIQ> PMID:31281031
- rsc: rsc<1>
- rv: rv<1>
- sab: sab<1>
- Sans: Sans<245> PMID:19270738; Sans<63> PMID:19270738; Sans<254> PMID:19270738; 1 more
- sbs: sbs<1>
- sc (scute): sc<260-17>; sc<S1>; sc<Fah>
- ScpX (Sterol carrier protein X-related thiolase): ScpX<KO1> PMID:39739532
- sd: sd<sp>
- Ser: Ser<Bd-3rev7A> PMID:9071590; Ser<Bd-3rev2A> PMID:9071590
- shb: shb<1>
- shp: shp<1>
- sinah: sinah<1> PMID:17561381
- sla: sla<1>; sla<4>
- Slbp: Slbp<10> PMID:16495235; Slbp<19> PMID:11157774; Slbp<10> PMID:14999087
- sld: sld<1>
- slim-bristle: slim-bristle<1>
- smp: smp<1>
- smt: smt<1>
- sn: sn<3> PMID:1723709; sn<68>; sn<X2> PMID:1723709; 1 more
- snf: snf<JA2> PMID:8878676
- sov: sov<3> PMID:7768440; sov<2> PMID:7768440; sov<EA42> PMID:7768440; 1 more
- spn-E: spn-E<167> PMID:9718674; spn-E<167R33> PMID:9718674
- Sprn (Spermitin): Sprn<MB12149> PMID:25265054
- Src64B: Src64B<Δ17> PMID:9655810; Src64B<Δ19> PMID:9655810; Src64B<PI> PMID:9655810
- ssep: ssep<Z2-4635> PMID:15166148
- ssx: ssx<55> PMID:20837995
- sth: sth<1>
- stu: stu<1>
- stwl: stwl<02024> PMID:8631271; stwl<04711> PMID:8631271; stwl<+mCa> PMID:8631271; 7 more
- su(f): su(f)<333> PMID:8722786
- su(sable): su(sable)<61> (cold sensitive); su(sable)<49> (cold sensitive); su(sable)<35> (cold sensitive)
- Su(var): Su(var)<1>
- svs: svs<1>
- Sxl: Sxl<N.Hsp83> PMID:10082569; Sxl<Mst59Da.PB> PMID:10572053; Sxl<cF1.otu> PMID:9362474
- Tbh: Tbh<M22> PMID:8656284; Tbh<nM18> PMID:8656284; Tbh<M25> PMID:8656284; 1 more
- tbrd-1: tbrd-1<Δc.EGFP> PMID:23213453
- tef: tef<Z1869> PMID:15166148; tef<Z4169> PMID:15166148; tef<Z5549> PMID:15166148; 2 more
- thl: thl<1>
- tht: tht<1>
- thv: thv<1>
- thvd: thvd<1>
- Top1: Top1<77> PMID:10885744
- Topors: Topors<Z4522> PMID:15166148; Topors<Z1837> PMID:15166148
- tra: tra<KO.Cherry>; tra<1>
- tra2: tra2<Δ264-179> PMID:8722783; tra2<Δ179> PMID:8722783; tra2<Pd4> PMID:2120049; 5 more
- trabl::Dsim\trabl: trabl::Dsim\trabl<simZAD> PMID:39772737; trabl::Dsim\trabl<simIDR> PMID:39772737
- trb: trb<1>
- tre: tre<1>
- Trl: Trl<en82>
- Trx2: Trx2<6> PMID:17567437
- TrxT: TrxT<KO> PMID:38750349
- TTLL3B: TTLL3B<Ubi.GFP> PMID:24414207
- tud: tud<tux46> PMID:15495201
- twin: twin<ry5> PMID:15703281
- Uhg1: Uhg1<1> PMID:25888729
- unc-4 (unc-4): unc-4<null> PMID:32216875
- uni: uni<1>
- unp: unp<1>
- upd3: upd3<d232a> PMID:25245869
- v (vermilion): v<Ee18> PMID:7513798; v<Ee37> PMID:7513798; v<Ee13> PMID:7513798; 24 more
- Vang: Vang<stbm-6> PMID:31391193
- vg: vg<82c13>; vg<81l24>; vg<81f>; 16 more
- vig2: vig2<PL00470> PMID:32098759
- vir: vir<2f> PMID:8575302
- vrs: vrs<Z2566> PMID:15166148
- w: w<Ee15> PMID:7513798; w<80k1> PMID:6323988; w<Ee24> PMID:7513798; 34 more
- Wdr24: Wdr24<1>
- Wed: Wed<1>
- Wee1 (Wee1 kinase): Wee1<ES1> PMID:10790391
- wisp: wisp<KG05287> PMID:18434412
- wrd: wrd<Δ> PMID:19563886
- WRNexo: WRNexo<e04496> PMID:18346216
- wtw: wtw<clf>
- ww: ww<1>
- y: y<Ee16> PMID:7513798; y<Ee7> PMID:7513798; y<Ee5> PMID:7513798; 6 more
- yellow-g (yellow-g): yellow-g<EY01493> PMID:14723854
- Ype: Ype<eb>
- Zw10: Zw10<abe>

Further genes annotated to more specific terms (46):
asRNA:TS15 bsc bur Cby Cep97 CG10137 exi Fmr1 Haspin kno knon lncRNA:CR43306 lncRNA:CR43356 lncRNA:CR43414 lncRNA:CR43484 lncRNA:CR43802 lncRNA:CR43848 lncRNA:CR43852 lncRNA:CR43862 lncRNA:CR45362 lncRNA:CR45670 lncRNA:CR45727 lncRNA:TS17 lncRNA:TS18 lncRNA:TS26
lncRNA:TS27 mama mt:CoII narya OdsH PAPLA1 Pearl porin Pos Rbp4 Rcd-1r rt sbr shl Sirt6 split-thorax Su(Ste):CR41533 ttm50 twg vilya wam

Phenotype: male fertile
A phenotype that is the ability of males to produce fertilized eggs as a result of mating.
Identifier: FBcv:0000376
Parent terms: is a fertile
Child terms with annotated genes: male semi-fertile (54)
